MAB21L1 (Homo sapiens): relations recorded in curated interaction databases

MAB21L1 interacts with AMY1A (IntAct/BioGRID) [PMID 26186194, 28514442]; AMY1B (IntAct/BioGRID) [PMID 26186194, 28514442]; AMY1C (IntAct/BioGRID) [PMID 26186194, 28514442]; EDRF1 (IntAct/BioGRID) [PMID 26186194, 28514442, 33961781]; FAM222A (IntAct/BioGRID) [PMID 28514442, 33961781]; LMX1B (IntAct/BioGRID) [PMID 26186194, 28514442, 33961781]; MEIS1 (IntAct/BioGRID) [PMID 26186194, 28514442, 33961781]; MEIS2 (IntAct/BioGRID) [PMID 26186194, 28514442, 33961781]; PBX1 (IntAct/BioGRID) [PMID 26186194, 28514442, 33961781]; PBX2 (IntAct/BioGRID) [PMID 26186194, 28514442, 33961781]; PBX3 (IntAct/BioGRID) [PMID 26186194, 28514442, 33961781]; SIAH1 (IntAct/BioGRID) [PMID 25416956]; TSHZ3 (BioGRID) [PMID 33961781]; UBAC1 (IntAct/BioGRID) [PMID 26186194, 28514442, 33961781]; ZFP36L2 (BioGRID) [PMID 29449217].